ZBTB6 human tf ARCHS4 coexpression
Homo sapiens, Enrichr library ARCHS4 TFs Coexp

Set type: genes whose expression correlates most with the named gene across public RNA-seq samples
Resource: http://amp.pharm.mssm.edu/archs4

Genes (299):
RAX2, MRM2, SLC19A2, CACUL1, TAS2R12P, FBXW11, DICER1, BCL2L13, CCDC186, GSTO2, INSYN2A, TMEM236, SNTG2, MAJIN, ZHX3, GLS, NEMF, EXOC8, ATP6V1D, RADX, SEC62, AC023908.1, SUCLG2P2, PIGC, AKR1A1,
ZBED11, RGS17, HSPE1P9, OARD1, TRIM68, PCBP2P1, MIB1, PDE6C, MRPL35, IGSF22, B3GNT4, STARD4, RP11-578F21.1, MTMR9LP, MAP2K1P1, BBS10, CCDC50, CSNK2A1, FRA10AC1, BET1, LARP4, DENND4C, SIKE1, SEC23IP, PCMT1,
XRCC4, C10orf55, CYLD, PDHX, ZNF529, CUL5, TMEM186, GJA3, PKDREJ, ZNF708, SMAD4, MOB1B, LHFPL1, PTPN3, EPHX2, ZNF217, DNAAF2, AMBRA1, SFMBT2, SMNDC1, BEND7, PTBP3, ZNF277, LIN7C, GCG,
OTUD3, RP11-886H22.1, DNAJC12, BCLAF1, CPNE3, ZNF280D, TTR, RPP30, CDC50A, ATF1, UBC, FAM199X, STX16, IGFL2, AKR1B10P2, RAD21, PPM1L, UNC5CL, ACTR2, RAD50, GOPC, BMS1P9, COPZ1, KCTD12, CCDC178,
FBXO33, UCN3, PPP1R9A, PPM1D, MTX1LP, SDHAF2, SCFD2, SLC4A7, MTCH2, NXNL1, CSPG4P12, GYG1P1, CNGB3, RXYLT1, TIMMDC1, BMPR1AP2, SDHAP1, PIGFP1, AP1G1, GOLGA5, CRIP3, FAM76B, TMCC1, TRPM7, SAP130,
ZNF808, RP11-288H12.3, GDI2, SPHAR, PALS2, TMEM163, TJP2, SRP72P1, ABC13-48559800H2.1, PRPF18, ZNF780A, PURB, COPS3, RP11-532L16.1, NHLRC3, PEX13, ANKRD13C, UBE2A, OR1J1, EIPR1, FAM135A, GCC2, PCM1, SUMO2P10, PROX1,
TUT1, MSH3, TMEM167A, AMHR2, DENND4A, IBTK, GC, RORA, REEP5, SORD2P, RABGAP1, MED4, MEF2A, SELENOI, VWA5A, TM4SF4, RPSAP66, SORD, ARL8B, CHGB, CDC16, SBDS, SELENOT, FEM1B, RP5-862P8.2,
MRPL3, LMBRD2, IFT52, AQP11, ZNF274, CSNK1A1, ETV5, NRAS, CEP192, WBP2NL, MIEF1, SPTSSB, SACK1F, NBDY, ARL1, STK32A, SLC30A1, GOLGA6L4, RP11-317B17.3, RP4-675G8.3, RP5-864K19.6, RPS4Y1, ETFRF1, CTD-2165H16.3, C1D,
GRAMD4P7, FXYD6-FXYD2, EPOR, SCML1, ANO5, PTEN, MTCYBP16, RP11-21G15.1, CMTM8, CKMT1A, GPR119, CPSF3, RBM17P4, NUFIP2, UBE4B, CAMSAP1, KCNA5, CCDC7, RMND5A, PPP4R2, PLK2, TIMM22, PKN2, PMCHL1, YAE1,
RGS4, CNBD2, RP1-199J3.5, WDR33, YME1L1, RPS3AP34, ZBTB1, PRKAA1, ZBTB24, PRUNE2, LYRM7, FIRRM, DDX3X, BMP8B, RNF14, ZDHHC4P1, DUSP11, ABCE1, PGM3, PUM2, LRRC40, FAM184A, FAM217A, GTF2E1, LCORL,
NR2C2AP, NR1D2, PHKA1, TMEM86A, SYS1, ANKRD18A, MFSD6, ARRDC4, RRM2B, CCDC196, BMS1P11, UNC119B, POU5F1B, IER3IP1, RWDD4P2, DIABLO, TMEM50B, OMG, NSF, GYG1, ZNF207, TRIP12, RPRD2, UHMK1, RPSAP2,
BMS1P16, OSGIN2, SLK, ALCAM, CEP104, EIF3IP1, ITPRID2, ANAPC4, SLC30A8, LRRC39, RAMACL, FRG1CP, ZNF24, EFL1, INVS, FAHD2A, FNDC3A, OXR1, ZNF717, RP11-496H1.1, PPP1R15B, ATMIN, RP1-131F15.2, ABCD3
